miR-212-5p
Homo sapiens, TargetScan Human 7.2

Method: predicted from conserved seed matches in 3' UTRs; 8mer sites are usually the strongest, then 7mer-m8 and 7mer-A1

Predicted targets whose best site is 7mer-a1 (90):
- IFFO2 (intermediate filament family orphan 2)
- ABCA9 (ATP binding cassette subfamily A member 9)
- SCNM1 (sodium channel modifier 1)
- B3GALT1 (beta-1,3-galactosyltransferase 1)
- NACC2 (NACC family member 2)
- SHF (Src homology 2 domain containing F)
- POU5F1B (POU class 5 homeobox 1B)
- RBPJ (recombination signal binding protein for immunoglobulin kappa J region)
- POU4F1 (POU class 4 homeobox 1)
- ZBED4 (zinc finger BED-type containing 4)
- RTF2 (replication termination factor 2)
- RAD54B (RAD54 homolog B)
- C4orf36 (chromosome 4 open reading frame 36)
- SUMO2 (small ubiquitin like modifier 2)
- BACH2 (BACH transcriptional regulator 2)
- SETBP1 (SET binding protein 1)
- XKR4 (XK related 4)
- SF3B2 (splicing factor 3b subunit 2)
- CASP7 (caspase 7)
- PAG1 (phosphoprotein membrane anchor with glycosphingolipid microdomains 1)
- IRAG1 (inositol 1,4,5-triphosphate receptor associated 1)
- MAP1LC3B (microtubule associated protein 1 light chain 3 beta)
- VPS53 (VPS53 subunit of GARP complex)
- ZNF189 (zinc finger protein 189)
- RAB3IP (RAB3A interacting protein)
- NHSL3 (NHS like 3)
- CFL2 (cofilin 2)
- DRAXIN (dorsal inhibitory axon guidance protein)
- LDB1 (LIM domain binding 1)
- CHRM3 (cholinergic receptor muscarinic 3)
- TBX15 (T-box transcription factor 15)
- PCP4L1 (Purkinje cell protein 4 like 1)
- TTPAL (alpha tocopherol transfer protein like)
- GABRA5 (gamma-aminobutyric acid type A receptor subunit alpha5)
- ARHGEF12 (Rho guanine nucleotide exchange factor 12)
- FBLN7 (fibulin 7)
- GXYLT2 (glucoside xylosyltransferase 2)
- ENSG00000273217
- CALCOCO1 (calcium binding and coiled-coil domain 1)
- CDK6 (cyclin dependent kinase 6)
- DNAJC11 (DnaJ heat shock protein family (Hsp40) member C11)
- ARID3A (AT-rich interaction domain 3A)
- CCNT2 (cyclin T2)
- PROX1 (prospero homeobox 1)
- PISD (phosphatidylserine decarboxylase)
- RASSF3 (Ras association domain family member 3)
- CRB3 (crumbs cell polarity complex component 3)
- KCNC2 (potassium voltage-gated channel subfamily C member 2)
- ACVR2B (activin A receptor type 2B)
- FANCI (FA complementation group I)
- TTBK2 (tau tubulin kinase 2)
- DLG3 (discs large MAGUK scaffold protein 3)
- NABP1 (nucleic acid binding protein 1)
- FBXW11 (F-box and WD repeat domain containing 11)
- GAN (gigaxonin)
- HUNK (hormonally up-regulated Neu-associated kinase)
- PROSER3 (proline and serine rich 3)
- PKP4 (plakophilin 4)
- ETF1 (eukaryotic translation termination factor 1)
- HYCC1 (hyccin PI4KA lipid kinase complex subunit 1)
- RYBP (RING1 and YY1 binding protein)
- BTBD9 (BTB domain containing 9)
- TCEA2 (transcription elongation factor A2)
- ERLIN2 (ER lipid raft associated 2)
- ROBO2 (roundabout guidance receptor 2)
- GPR180 (G protein-coupled receptor 180)
- LRRC8E (leucine rich repeat containing 8 VRAC subunit E)
- STON2 (stonin 2)
- FADS3 (fatty acid desaturase 3)
- RPRD2 (regulation of nuclear pre-mRNA domain containing 2)
- KDM2B (lysine demethylase 2B)
- GDNF (glial cell derived neurotrophic factor)
- DVL3 (dishevelled segment polarity protein 3)
- ZBTB20 (zinc finger and BTB domain containing 20)
- UVRAG (UV radiation resistance associated)
- CHST14 (carbohydrate sulfotransferase 14)
- HYCC2 (hyccin PI4KA lipid kinase complex subunit 2)
- PER2 (period circadian regulator 2)
- SND1 (staphylococcal nuclease and tudor domain containing 1)
- SF1 (splicing factor 1)
- PTPN22 (protein tyrosine phosphatase non-receptor type 22)
- MFHAS1 (multifunctional ROCO family signaling regulator 1)
- CYLD (CYLD lysine 63 deubiquitinase)
- HIPK2 (homeodomain interacting protein kinase 2)
- GOSR1 (golgi SNAP receptor complex member 1)
- NUP43 (nucleoporin 43)
- KAT7 (lysine acetyltransferase 7)
- MEIS1 (Meis homeobox 1)
- HDIP1 (HDAC and MIER1 interacting protein 1)
- MLLT3 (MLLT3 super elongation complex subunit)

Predicted targets whose best site is 7mer-m8 (165):
AAK1, AGAP9, AGPAT4, AMER2, ANKHD1-EIF4EBP3, APPL1, ARHGAP19-SLIT1, ARHGEF39, ATG9A, ATOH8, BASP1, BEND4, BHLHE41, BNC2, C10orf105, CALN1, CASP10, CASTOR2, CATSPER4, CBX5, CDIP1, CHD2, CHDH, CIB1, CLASP2,
CLCN5, CNPY3, CNTN2, CTC1, CTDSP1, CTNS, CUL4A, DAGLA, DDR1, DDX3X, DDX3Y, DERL1, DNAJB12, EFNA5, EHD2, EI24, EIF3J, EIF4A1, EIF4EBP2, EIF4EBP3, ENSG00000269711, ERN1, FAF2, FBXO28, FLNB,
FNDC5, FPGS, FZD5, GABRE, GALNTL6, GBP2, GDPD5, GIT1, GPM6B, GPR137C, GRIK3, GRIN2A, HEYL, HMGA2-AS1, HNF4G, HSPH1, IARS1, ID3, IGF2BP1, IGFBP4, IL17RE, INTU, IRF2BPL, KIAA1614, KLF4,
KPNA3, LARP4, LDHD, LDLRAD4, LEF1, LRRC8C, LRRTM3, LSAMP, MARF1, MAT2A, MET, MINDY1, MMP24, MOB3B, MOCS2, MSL1, MXI1, MYD88, MYO1E, NAT10, NECTIN1, NFIA, NPEPPS, NR5A1, NR6A1,
NRG2, NSD1, PDE7A, PDLIM4, PIANP, PLCD4, PLXNA2, PPP1R16B, PPP4R1L, PRCD, PRDM16, PRIM2, RAB30, RAP1GAP2, RBM8A, RCAN1, REL, RHPN1, RIMKLA, RNF10, RNF207, RPS21, SAMD12, SCYL1, SDC1,
SDHD, SH3BP5, SH3BP5L, SLC16A3, SLC35B2, SMTNL2, SOCS5, SSR3, ST3GAL3, SV2A, TAOK3, TAT, TCF23, TERT, TGFBR2, TGOLN2, TMEM115, TMEM178B, TMEM91, TNS4, TPD52, TPRG1, TRIM45, TRIM73, TTC39A,
TTF2, TXLNB, UBE2R2, USB1, VAT1, VCF1, VCF2, VGLL4, VPS13B, VWA1, VWC2L, WNK2, ZMIZ2, ZNF526, ZNF618

Predicted targets whose best site is 8mer (187):
STARD7, FTO, ATXN7L3B, SALL2, SPOCD1, RSBN1L, CLMN, BID, PIRT, ISY1-RAB43, GDF11, PRRX2, LINC01460, IQSEC2, AVPR2, EPM2AIP1, OPHN1, RUBCNL, TCEANC2, UBXN2A, LYPLA2, MGA, CTDSP2, FAXDC2, CDC42EP1,
ZNF827, FAHD2A, CNOT2, SYT9, GABBR1, IGSF11, RNF115, NFYC, MARK3, RAPGEF3, RAX, COBL, BACE1, CDYL2, PAFAH1B2, ATP7A, CPLX3, HSF1, CYTH1, TRAK2, SLC8A1, ZNF792, MACO1, LUZP1, STX17,
CCDC117, AQR, SHROOM4, PRR14L, RALGDS, ATXN7, HDX, FAM81A, OSBP2, CSNK1E, PRR9, TMEM132E, CALM1, POGZ, CLIC5, PRR34, FBN2, PIGU, HIF1AN, SMG1, NME6, NGFR, ABL2, RAB43, PTPRU,
SYPL1, ARHGEF15, TMEM127, GABARAPL1, MTERF1, NRP1, ABTB3, GRIN1, SPTBN2, FAM20B, TTC28, SRP9, LYPD6, CYGB, CACNA1E, TBKBP1, XPO6, MED13, HSCB, RP1L1, XIAP, TFAP2B, LRRC55, RASD1, CCND3,
PGP, SRARP, SHANK3, CBLN2, ABHD14A-ACY1, GDF6, KLK15, SLC6A8, NR2F2, ANKRD40, AKT3, MAML1, BAHD1, DMWD, EBF3, SMUG1, PRR11, WSCD1, SLC31A1, TSPAN18, ATF6, IGFBP3, EGR3, GNG2, NIPBL,
PLXND1, ABCE1, CERS2, SIRT2, BCKDK, MFSD2A, PIK3CB, PCSK7, KIAA0232, CDC27, ATPAF1, ELF3, TANC2, TPM2, PTPN14, CBFA2T3, BLTP3A, FBXL4, DAB2IP, SORCS1, SLC12A6, OTUD7A, ISM2, MAN2A1, PIK3C2B,
TRIM71, MTURN, OLFML2A, NR2C1, LINC01619, STN1, FOXP4, AMER1, EEF1E1, BCL2L2, SPART, SRRM4, SESN2, NAA11, APH1B, PRRX1, GNAZ, TRIM14, TBC1D22B, DCAF12, DPYSL3, GPC1, UAP1, OSER1, HRK,
WASF2, YWHAZ, ACY1, ALDH1L1, RHOQ, KCNB1, BICD2, CTBS, AIRE, BDH1, SIRPA, PITPNM2
